Gene set: Cell-extracellular matrix interactions
Species: Homo sapiens
Database: Harmonizome dataset Reactome Pathways 2024
Link: https://reactome.org/PathwayBrowser/#/R-HSA-446353
Set type: pathway
Association: protein-pathway associations from curated pathways
Measurement: association by literature curation

Genes (18):
- ITGB1 (integrin subunit beta 1)
- LIMS1 (LIM zinc finger domain containing 1)
- FERMT2 (FERM domain containing kindlin 2)
- ACTN1 (actinin alpha 1)
- FLNA (filamin A)
- PXN (paxillin)
- PARVA (parvin alpha)
- LIMS2 (LIM zinc finger domain containing 2)
- FLNC (filamin C)
- ILK (integrin linked kinase)
- TESK1 (testis associated actin remodelling kinase 1)
- ARHGEF6 (Rac/Cdc42 guanine nucleotide exchange factor 6)
- RSU1 (Ras suppressor protein 1)
- FBLIM1 (filamin binding LIM protein 1)
- VASP (vasodilator stimulated phosphoprotein)
- ACTG1 (actin gamma 1)
- ACTB (actin beta)
- PARVB (parvin beta)
